# inflammationmediated

Organism: Homo sapiens
Source: Harmonizome dataset GeneRIF Biological Term Annotations
Set type: biological term
Association: gene-biological term associations from literature-supported statements describing functions of genes
Measurement: association by literature curation

Genes (7):
- PTGS2 (prostaglandin-endoperoxide synthase 2)
- TIMP1 (TIMP metallopeptidase inhibitor 1)
- AHNAK (AHNAK nucleoprotein)
- CD47 (CD47 molecule)
- MTOR (mechanistic target of rapamycin kinase)
- SNCA (synuclein alpha)
- NR1H4 (nuclear receptor subfamily 1 group H member 4)
